GO term: calcium-dependent protein serine/threonine phosphatase regulator activity
Species: Canis lupus familiaris
Database: Gene Ontology annotations
Description: Binds to and modulates of the activity of the enzyme calcium-dependent protein serine/threonine phosphatase.
Identifier: GO:0008597
Parent terms: is a protein phosphatase regulator activity
Aspect: molecular function
Evidence codes: IEA electronic annotation

Genes annotated directly (3):
- RCAN1 (regulator of calcineurin 1): enables, IEA
- RCAN2 (regulator of calcineurin 2): enables, IEA
- RCAN3 (RCAN family member 3): enables, IEA
